GRHPR (Homo sapiens): relations recorded in curated interaction databases

GRHPR interacts with ACO2 (BioGRID) [PMID 31536960]; ACOX1 (BioGRID) [PMID 22939629]; AGL (BioGRID) [PMID 26344197]; AGR2 (BioGRID) [PMID 30575818]; AKR1A1 (BioGRID) [PMID 26344197]; AKR1B1 (BioGRID) [PMID 26344197]; APBB1 (IntAct) [PMID 24284412]; ARCN1 (BioGRID) [PMID 31536960]; CDC14B (IntAct/BioGRID) [PMID 24981860]; CDC7 (IntAct/BioGRID) [PMID 21988832]; CLIC1 (BioGRID) [PMID 31536960]; CLIC4 (BioGRID) [PMID 31536960]; CMPK1 (BioGRID) [PMID 31536960]; COA7 (BioGRID) [PMID 31536960]; CREG1 (BioGRID) [PMID 31536960]; CTSD (BioGRID) [PMID 26344197, 31536960]; CXADR (BioGRID) [PMID 22939629]; DCXR (BioGRID) [PMID 35831314]; EIF4B (BioGRID) [PMID 27684187]; ENO1 (BioGRID) [PMID 31536960]; ETFA (BioGRID) [PMID 26344197]; ETFB (BioGRID) [PMID 26344197]; ETHE1 (BioGRID) [PMID 31536960]; FAHD2A (BioGRID) [PMID 31536960]; FDX1 (BioGRID) [PMID 31536960].
GRHPR interacts with FOS (IntAct/BioGRID) [PMID 21988832]; FXN (BioGRID) [PMID 31536960]; GATD3 (BioGRID) [PMID 31536960]; GCSH (BioGRID) [PMID 31536960]; GFER (BioGRID) [PMID 26344197]; GLO1 (BioGRID) [PMID 26344197]; GLRX5 (BioGRID) [PMID 31536960]; GLS2 (BioGRID) [PMID 21988832]; GLTP (BioGRID) [PMID 35831314]; GSTP1 (BioGRID) [PMID 31536960]; GTF2F1 (IntAct/BioGRID) [PMID 24981860]; HINT2 (BioGRID) [PMID 31536960]; HNF1A (BIND) [PMID 14988562]; HNF4A (BIND) [PMID 14988562]; HSD17B4 (BioGRID) [PMID 22939629]; HSP90AB1 (BioGRID) [PMID 27684187]; HSPA8 (BioGRID) [PMID 32687490]; HSPE1 (BioGRID) [PMID 26344197]; IDH2 (BioGRID) [PMID 31536960]; LACTB2 (BioGRID) [PMID 31536960]; LAP3 (BioGRID) [PMID 31536960]; LCOR (IntAct) [PMID 35914814]; LIG4 (BioGRID) [PMID 22990118]; LRRK2 (IntAct) [PMID 31046837]; LSM1 (BIND/IntAct/BioGRID/HPRD) [PMID 15231747].
GRHPR interacts with MATN2 (BioGRID) [PMID 27684187]; MAX (BIND) [PMID 12808131]; MINPP1 (BioGRID) [PMID 31536960]; MOV10 (BioGRID) [PMID 22658674]; MPST (BioGRID) [PMID 31536960]; MYC (BioGRID) [PMID 29467282]; NAXD (BioGRID) [PMID 26344197]; NDUFAB1 (BioGRID) [PMID 31536960]; NENF (BioGRID) [PMID 31536960]; NMRAL1 (BioGRID) [PMID 31796584]; NXF1 (BioGRID) [PMID 22658674]; PARK7 (BioGRID) [PMID 31536960]; PCBP1 (BioGRID) [PMID 26344197]; PCNA (IntAct) [PMID 26030842]; PDP1 (BioGRID) [PMID 31536960]; PGLS (BioGRID) [PMID 31536960]; PGM1 (BioGRID) [PMID 22939629, 26344197, 31536960]; PIR (BioGRID) [PMID 26344197]; PMPCA (BioGRID) [PMID 31536960]; POGLUT3 (BioGRID) [PMID 31536960]; POLDIP2 (BioGRID) [PMID 31536960]; PPIA (BioGRID) [PMID 27684187]; PRDM7 (IntAct/BioGRID) [PMID 24981860]; PRDM9 (IntAct/BioGRID) [PMID 24981860]; PRDX6 (BioGRID) [PMID 26344197, 31536960].
GRHPR interacts with PRKN (BioGRID) [PMID 35256949, 35509820]; PTH2R (IntAct/BioGRID) [PMID 21988832]; PYGO2 (IntAct/BioGRID) [PMID 24981860]; RFK (BioGRID) [PMID 26344197]; RNF123 (BioGRID) [PMID 29676528]; RTN4 (BioGRID) [PMID 26344197]; SFMBT2 (IntAct/BioGRID) [PMID 24981860]; SH2D3C (IntAct/BioGRID) [PMID 31980649]; SLBP (IntAct/BioGRID) [PMID 24981860]; SLC23A1 (IntAct) [PMID 23599041]; SLC25A5 (BioGRID) [PMID 22939629]; SOD1 (BioGRID) [PMID 31536960]; SPR (BioGRID) [PMID 31536960]; SUCLA2 (BioGRID) [PMID 22939629, 26344197]; SUMF2 (BioGRID) [PMID 31536960]; TAF1 (BIND) [PMID 12808131]; TBCA (BioGRID) [PMID 31536960]; TFDP1 (IntAct/BioGRID) [PMID 24981860]; TJP1 (BioGRID) [PMID 26344197]; TPI1 (BioGRID) [PMID 31536960]; TRIM28 (BioGRID) [PMID 29955894]; TRIM67 (BioGRID) [PMID 36215168]; TXNL1 (BioGRID) [PMID 31536960]; UCHL1 (BioGRID) [PMID 31536960]; UFM1 (BioGRID) [PMID 26344197].
GRHPR interacts with USP14 (BioGRID) [PMID 30425250]; VCP (BioGRID) [PMID 29540532]; VPS29 (BioGRID) [PMID 26344197]; YWHAE (BioGRID) [PMID 27684187]; ZRANB1 (BioGRID) [PMID 35944360].